Disease: severe combined immunodeficiency with sensitivity to ionizing radiation
Species: Danio rerio
Database: Alliance of Genome Resources disease annotations
Description: A severe combined immunodeficiency characterized by being T cell-negative, B cell-negative and natural killer cell-positive with sensitivity to ionizing radiation and that has material basis in mutation in the DCLRE1C gene on chromosome 10p13.
Identifier: DOID:0090012
Synonyms: artemis deficiency; Athabaskan severe combined immunodeficiency; RS-SCID; SCIDA; SCID, Athabascan type; SCID, Athabaskan type
Parent terms: is a autosomal recessive disease; is a severe combined immunodeficiency
Evidence codes: IEA electronic annotation

Associated genes (1):
- dclre1c (DNA cross-link repair 1C, PSO2 homolog (S. cerevisiae)): implicated via orthology, IEA based on DCLRE1C (Hsa), Dclre1c (Mmu)
